# ML146 Analog

Organism: Homo sapiens
Source: Probes & Drugs

Targets (6):
- AMPC: biochemical pActivity 5.45
- NOD2 (nucleotide binding oligomerization domain containing 2): biochemical pActivity 5.81
- HTT (huntingtin): biochemical pActivity 5.55
- TNF (tumor necrosis factor): biochemical pActivity 5.58
- TSHR (thyroid stimulating hormone receptor): biochemical pActivity 4.8
- NOD1 (nucleotide binding oligomerization domain containing 1): biochemical pActivity 5.79
